# sox13

Organism: Homo sapiens
Source: Harmonizome dataset GeneRIF Biological Term Annotations
Set type: biological term
Association: gene-biological term associations from literature-supported statements describing functions of genes
Measurement: association by literature curation

SRY (sex determining region Y)-box 13. This gene encodes a member of the SOX (SRY-related HMG-box) family of transcription factors involved in the regulation of embryonic development and in the determination of cell fate. The encoded protein may act as a transcriptional regulator after forming a protein complex with other proteins. It has also been determined to be a type-1 diabetes autoantigen, also known as islet cell antibody 12. [provided by RefSeq, Jul 2008] (NCBI Entrez Gene Database, 9580)

Genes (3):
HHEX, HNF1A, SOX13
